Organism: Drosophila melanogaster
Source: TargetScan Fly 7.2
Method: predicted from conserved seed matches in 3' UTRs; 8mer sites are usually the strongest, then 7mer-m8 and 7mer-A1

Predicted targets whose best site is 7mer-a1 (37):
aop, Atat, atos, bcd, CG11997, CG13506, CG17065, CG17931, CG2680, CG30080, CG32485, CG42446, CG42724, CG43187, CG44257, CG7407, CG9876, Fer1HCH, gprs, gzl, Herp, hig, HisT, Hr4, hth,
l(3)07882, laza, mei-P26, opa, Pde1c, put, RhoGAP92B, sinu, Slob, Spt20, tim, TyrRS

Predicted targets whose best site is 7mer-m8 (29):
- 5PtaseI (Inositol polyphosphate-5-phosphatase type I)
- ab (abrupt)
- Adar (Adenosine deaminase acting on RNA)
- Atf3 (Activating transcription factor 3)
- CG10734 (uncharacterized protein)
- CG13197 (uncharacterized protein)
- CG13760 (uncharacterized protein)
- CG14506 (uncharacterized protein)
- CG14830 (uncharacterized protein)
- CG15465 (uncharacterized protein)
- CG15498 (uncharacterized protein)
- CG18870 (uncharacterized protein)
- CG2217 (uncharacterized protein)
- CG30419 (uncharacterized protein)
- chinmo (Chronologically inappropriate morphogenesis)
- dnr1 (defense repressor 1)
- GlyT (Glycine transporter)
- hbs (hibris)
- hkb (huckebein)
- Notum (notum)
- rdgB (retinal degeneration B)
- Rh7 (Rhodopsin 7)
- RhoGAP16F (Rho GTPase activating protein at 16F)
- RhoGAP19D (Rho GTPase activating protein at 19D)
- robo1 (roundabout 1)
- Rpp20 (Ribonuclease P protein subunit p20)
- Tom7 (Translocase of outer membrane 7)
- unc-13 (unc-13)
- uzip (unzipped)

Predicted targets whose best site is 8mer (20):
- Ac13E (Adenylyl cyclase 13E)
- Brms1 (BRMS1 transcriptional repressor)
- bwa (brain washing)
- Cap-H2 (Chromosome associated protein H2)
- CG13743 (uncharacterized protein)
- CG42366 (uncharacterized protein)
- CG4911 (uncharacterized protein)
- CG6700 (uncharacterized protein)
- chn (charlatan)
- cpx (complexin)
- Dop1R2 (Dopamine 1-like receptor 2)
- eas (easily shocked)
- Lcch3 (Ligand-gated chloride channel homolog 3)
- mei-217 (meiotic 217)
- nAChRalpha1 (nicotinic Acetylcholine Receptor alpha1)
- P5CS (Delta[1]-pyrroline-5-carboxylate synthase)
- plum (plum)
- Rnf146 (Ring finger protein 146)
- rst (roughest)
- Toll-9 (Toll-9)

microRNA family: miR-275-3p/306-5p
